bulbar
Homo sapiens, Harmonizome dataset GeneRIF Biological Term Annotations

Set type: biological term
Association: gene-biological term associations from literature-supported statements describing functions of genes
Measurement: association by literature curation

Genes (13):
APOE AR C9orf72 EPO GJB1 MTHFR MUSK PON1 SOD1 TARDBP TFEB TGFB1 TGFBR2
